Set: Schwann cell development
Species: Homo sapiens
Database: Harmonizome dataset GO Biological Process Annotations 2025
Description: The process aimed at the progression of a Schwann cell over time, from initial commitment of the cell to a specific fate, to the fully functional differentiated cell. Schwann cells are found in the peripheral nervous system, where they insulate neurons and axons, and regulate the environment in which neurons function. (Gene Ontology, GO_0014044)
Link: http://amigo.geneontology.org/amigo/term/GO:0014044
Set type: biological process
Association: gene-biological process associations from curated gene annotations
Measurement: association by literature curation

Genes (9):
- ADGRG6 (adhesion G protein-coupled receptor G6)
- ARHGEF10 (Rho guanine nucleotide exchange factor 10)
- CNTNAP1 (contactin associated protein 1)
- LGI4 (leucine rich repeat LGI family member 4)
- MYOC (myocilin)
- NF1 (neurofibromin 1)
- PARD3 (par-3 family cell polarity regulator)
- SIRT2 (sirtuin 2)
- SKI (SKI proto-oncogene)
